Organism: Mus musculus
Source: Rat Genome Database disease ontology annotations
Further genes annotated only to more specific terms: 1641
Evidence codes: IAGP association of genotype and phenotype; IMP mutant phenotype; ISO sequence orthology

Genes annotated directly (3):
- Kcnh6 (potassium voltage-gated channel, subfamily H (eag-related), member 6): IAGP from MouseDO
- Nr3c1 (nuclear receptor subfamily 3, group C, member 1): ISO from CTD PMID:29802709
- Ranbp2 (RAN binding protein 2): IMP PMID:17069463

Disease: glucose metabolism disease
A carbohydrate metabolic disorder that is characterized by blood glucose levels which cannot be maintained within the normal range.
Identifier: DOID:4194
Synonyms: disorder of glucose metabolism; glucose metabolic disorder; glucose metabolic disorders; glucose metabolism disorder; glucose metabolism disorders
Parent terms: is a carbohydrate metabolic disorder
Child terms with annotated genes: triosephosphate isomerase deficiency (1); glucose transporter type 1 deficiency syndrome (2); Fanconi-Bickel syndrome (2); glucose-galactose malabsorption (1); phosphoglycerate kinase 1 deficiency (1); prediabetes syndrome (18); hyperinsulinism (363); hyperglycemia (147); Hypoinsulinemia (1); Glycosuria (10); Microcephaly, Short Stature, and Impaired Glucose Metabolism (2); diabetes mellitus (1418); hypoglycemia (147)
